# Abcb atp-binding cassette transporter subfamily (ABCB)

Organism: Drosophila melanogaster
Source: FlyBase gene groups

Abcb atp-binding cassette transporter atm subfamily - half transporters (ABCB-AHT) (3):
- CG3156 (uncharacterized protein)
- ABCB7 (ATP binding cassette subfamily B member 7)
- CG1824 (uncharacterized protein)

Abcb atp-binding cassette transporter hmt-1 subfamily - half transporters (ABCB-HTH) (1):
Hmt-1

Abcb atp-binding cassette transporter subfamily - full transporters (ABCB-FT) (4):
CG10226 Mdr49 Mdr50 Mdr65

Identifier: FBgg0000545
Parent terms: subgroup of Atp-binding cassette transporters (ABC-T)
Child terms with annotated genes: Abcb atp-binding cassette transporter atm subfamily - half transporters (ABCB-AHT) (3); Abcb atp-binding cassette transporter hmt-1 subfamily - half transporters (ABCB-HTH) (1); Abcb atp-binding cassette transporter subfamily - full transporters (ABCB-FT) (4)
